unbalanced complete common atrioventricular canal
Mus musculus, Mouse Genome Informatics, Mammalian Phenotype annotations of single-gene genotypes

an unbalanced complete atrioventricular septal defect occurs when the atrioventricular junction is predominantly committed to either the right or left ventricle, leading to hypoplasia of the opposing ventricle receiving the smaller amount of blood

Identifier: MP:0011673
Synonyms: unbalanced complete atrioventricular septal defect
Parent terms: is a complete atrioventricular septal defect
Child terms with annotated genes: unbalanced complete atrioventricular canal, left dominant (1)

Genes whose perturbation gives this phenotype (3):
- b2b997Clo: b2b997Clo/b2b997Clo
- Cfc1 (cryptic, EGF-CFC family member 1): Cfc1<b2b970Clo>/Cfc1<b2b970Clo>
- Ift25 (intraflagellar transport 25): Ift25<tm1a(EUCOMM)Wtsi>/Ift25<tm1a(EUCOMM)Wtsi> PMID:22595669; Ift25<tm1b(EUCOMM)Wtsi>/Ift25<tm1b(EUCOMM)Wtsi> PMID:22595669

Further genes annotated to more specific terms (1):
Dync2h1
